# positive regulation of cyclin-dependent protein serine/threonine kinase activity

Organism: Homo sapiens
Source: Harmonizome dataset GO Biological Process Annotations
Set type: biological process
Association: gene-biological process associations from curated gene annotations
Measurement: association by literature curation

Any process that activates or increases the frequency, rate or extent of CDK activity. (Gene Ontology, GO_0045737)

Genes (20):
ADAM17 AKT1 CCND1 CCND2 CCND3 CCNY EGFR FGF10 HSPA2 MAPRE3 PDGFB PKD1 PKD2 PROX1 PSMD10 PSRC1 RGCC SPDYA SRC STIL

Link: http://amigo.geneontology.org/amigo/term/GO:0045737
